Phenotype: decreased oviduct weight
Species: Mus musculus
Database: Mouse Genome Informatics, Mammalian Phenotype annotations of single-gene genotypes
Description: reduction in the average weight of the tube through which the ova pass from the ovary to the uterus
Identifier: MP:0009066
Synonyms: decreased fallopian tube weight; decreased salpinges weight; decreased salpinx uterina weight; decreased salpinx weight; decreased tuba fallopiana weight; decreased tuba fallopii weight
Parent terms: is a abnormal oviduct weight; is a small oviduct

Genes whose perturbation gives this phenotype (1):
- Vgf (VGF nerve growth factor inducible): Vgf<tm1Srjs>/Vgf<tm1Srjs> PMID:10433265
